Organism: Homo sapiens
Source: ChEA3 tissue library, other lower GI
Content: genes co-expressed with the factor in samples of this tissue

Co-expressed genes (300):
PCYT1B, EEF1A1P26, EEF1DP4, CHST9, MTND2P21, RP11-350E12.5, PDCL, RP5-1047A19.6, ZNF534, TM4SF19-DYNLT2B, AS3MT, FAM8A3P, FSCN1P1, HNRNPA1P18, LAMTOR3P2, NKAIN2, DYTN, BTBD6P1, BCAP31P1, VWCE, RP11-804M7.2, AC009487.6, RP11-51L5.7, RP11-360D2.2, CYSRT1,
AC124914.3, CHCHD3P3, PLA1A, CLEC19A, MTCYBP5, AC018463.4, RP11-409C19.2, MRM3P2, FUT8, CCDC190, CTD-2501O3.2, ZNF541, KRT18P51, RP3-437C15.1, RP11-753E22.2, RNF5P1, PRPF38AP1, HERC2P7, RP11-805F19.4, RP11-639F1.2, KRT8P48, IGLCOR22-1, OTUD4P1, EEF1B2P7, RP11-571M6.15,
RP11-21I4.3, RP11-123C21.2, BRWD1P1, RP11-96C23.12, RPLP0P11, BHLHE23, WIF1, CCDC198, FAM133DP, PRR36, PHB1P15, VIM2P, TRBV4-1, MIPEPP1, CLDN8, RP3-486I3.4, AC006116.27, RP11-392C20.1, ELOCP20, CH17-296N19.1, AC004980.10, BLOC1S2P1, RP11-136G2.1, RP11-355K23B.1, ANKRD45,
HMGN1P36, MIP, RP11-571E6.1, ZPR1P1, RP11-636N17.1, RPL31P15, FTLP16, AC004920.2, PTP4A2P1, BTG4, MTHFD2P1, PROX2, BHLHA15, DKKL1P1, RADX, RP11-429H5.1, TAB3P1, BMI1P1, RAP1BP1, PPIL1P1, RP11-438O11.1, CYCSP42, AC083875.2, RP4-724P12.1, SAR1AP1,
RP11-66B24.3, EDDM3DP, AC021021.1, CTD-2132H18.3, ARL2BPP2, RP5-836E8.1, FAF2P1, KRABD2, HOXC4, RP11-396C23.3, ALG1L12P, RPS27P1, SHH, SYNPO2L, PES1P2, DDX6P1, CHCHD3P1, SHLD2P2, AC068135.1, AP000568.2, KANK4, RNF19BPY, RP11-958J22.2, CRB3P1, FLT1P1,
RP11-613M10.9, AL049758.2, HPRT1P3, RGPD3, TAC3, CCNQP2, HS3ST1, RP3-431C21.1, TUBB8P6, CTD-2533K21.1, RP11-352B15.5, DEFB115, RP11-81A1.8, RP11-330L19.2, MTATP6P4, RP11-536C10.11, VTA1P2, HINT1P2, CTD-2324A24.2, AC018693.5, CNTN5, ENO1P1, MTND4LP16, CCT4P1, KCNMB3,
VDAC1P10, MROH7, FTLP5, RP11-82O2.2, HMGB1P12, OR5BP1P, RP11-478B11.2, RP11-665E10.3, MN1, SNRPGP8, RP11-716A19.3, NECAP1P1, SLC9A7P1, RYKP1, H2AC17, PAICSP2, AC007115.3, RP11-361A23.3, NF1P3, RPL7AP72, DPP3P1, CDCA7L, CASS4, OR7L1P, DUXAP7,
RP11-478H13.4, AL591704.7, LAPTM4BP1, CTD-2026D20.3, PSMC1P13, LCTL, TGIF1P1, P2RY10BP, GRIK2, AP000350.7, SOX11, OR5BH1P, CTA-714B7.4, RP11-312B18.1, UNC93B6, SLC9C2, XXBAC-BPG299F13.16, RP11-110J1.2, RP11-467N20.7, RP11-166J22.1, FRZB, SINHCAFP1, HNRNPH1P2, RP13-75G22.1, CYCSP8,
RP11-476I15.6, BAGE5, SPMIP8, RP11-815J4.5, C1DP2, MTATP6P14, TGIF2P1, CFL1P4, HPN, RP11-411B10.5, RP11-336F14.1, CTD-2135J3.4, MED14P1, FERD3L, SHISA2, AC009502.1, AFF2, WFDC6, PRDX3P2, RP5-994D16.11, RPL12P40, AC114783.1, MTCO1P14, INMT-MINDY4, OPCML,
HSPE1P16, RPL36AP6, NUCLEOLINP2, HSPD1P2, RP11-335L23.2, HNRNPA3P16, CTD-2347I17.1, RP4-633H17.2, B3GALT1, DIRAS3, RP11-147K6.2, AC023274.6, RP11-796L2.1, GBP6, WDR82P2, SLC25A5P8, PABPC1P10, ONECUT3, BTF3P9, B3GNT6, RP6-29D12.3, RP11-20E23.1, RPS15AP9, FOXF2, RP11-524L6.2,
CUBNP1, GOLGA6L10, THAP12P6, BTG3P1, PABPC1P6, SUMO2P2, RAD23BP2, RP11-429O2.1, TMT1AP1, FCF1P4, PA2G4P1, MAST4, RPS16P8, RP11-453O22.1, PRR19, CYCSP48, NELL1, IPO7P2, RPL7P5, OR51N1P, RP11-33O4.2, PRND, RP11-101B14.1, AC074338.5, COLEC12,
RP11-282M16.1, SRPK3, XXBAC-BPG299F13.15, SSR1P2, NEK4P1, RPL12P28, AKIRIN1P1, ACADL, RP1-32I10.11, RP13-228J13.5, ATP5MC2P1, IGLON5, LLPAC-136A2.1, SNRPCP8, HSPA8P20, ZNF311, RP1-20N18.4, FRMPD3, RP11-338I24.1, SRRM1P2, SLC35E4, CTB-60B18.23, RP11-643N23.2, RP11-481K9.4, RP5-1068H6.1

Transcription factor: SALL4 (spalt like transcription factor 4)
